Organism: Rattus norvegicus
Source: Gene Ontology annotations
Aspect: biological process
Evidence codes: ISO sequence orthology

Genes annotated directly (1):
- Slc17a9 (solute carrier family 17 member 9): involved in, ISO

GO term: purine nucleotide import into lysosome
The directed import of purine nucleotide from the cytosol, across the lysosomal membrane, into the lysosome.
Identifier: GO:0141013
Parent terms: is a lysosomal transport; is a vacuolar transmembrane transport; is a purine-containing compound transmembrane transport
